Organism: Danio rerio
Source: Alliance of Genome Resources disease annotations
Evidence codes: IEA electronic annotation

Associated genes (1):
- ccdc34 (coiled-coil domain containing 34): implicated via orthology, IEA based on CCDC34 (Hsa)

Disease: spermatogenic failure 76
A spermatogenic failure characterized by oligoasthenoteratozoospermia that has material basis in homozygous mutation in the CCDC34 gene on chromosome 11p14.1.
Identifier: DOID:0070575
Synonyms: SPGF76
Parent terms: is a autosomal recessive disease; is a spermatogenic failure
